LINC01181
Homo sapiens, Enrichr library lncHUB lncRNA Co-Expression

Set type: genes whose expression correlates most with the named gene across public RNA-seq samples
Resource: https://amp.pharm.mssm.edu/lnchub/

Genes (100):
- DSG3 (desmoglein 3)
- LYPD5 (LY6/PLAUR domain containing 5)
- DENND2C (DENN domain containing 2C)
- ACP7 (acid phosphatase 7, tartrate resistant (putative))
- BPIFC (BPI fold containing family C)
- IFFO2 (intermediate filament family orphan 2)
- SERPINB7 (serpin family B member 7)
- LCE2B (late cornified envelope 2B)
- DSP (desmoplakin)
- CARD18 (caspase recruitment domain family member 18)
- S100A12 (S100 calcium binding protein A12)
- USP17L1 (ubiquitin specific peptidase 17 like family member 1)
- LGALS7 (galectin 7)
- KRT6B (keratin 6B)
- DSG1 (desmoglein 1)
- SPRR1B (small proline rich protein 1B)
- IL36RN (interleukin 36 receptor antagonist)
- RDH12 (retinol dehydrogenase 12)
- NOD2 (nucleotide binding oligomerization domain containing 2)
- NIPAL4 (NIPA like domain containing 4)
- FBXO45 (F-box protein 45)
- SDR9C7 (short chain dehydrogenase/reductase family 9C member 7)
- SACK1B (scaffolding CK1 anchoring protein B)
- FABP5 (fatty acid binding protein 5)
- DSC3 (desmocollin 3)
- LY6G6C (lymphocyte antigen 6 family member G6C)
- TM4SF19 (transmembrane 4 L six family member 19)
- USP17L3 (ubiquitin specific peptidase 17 like family member 3)
- DUSP7 (dual specificity phosphatase 7)
- SPRR2G (small proline rich protein 2G)
- SERPINB3 (serpin family B member 3)
- KLK9 (kallikrein related peptidase 9)
- LCE1C (late cornified envelope 1C)
- USP17L4 (ubiquitin specific peptidase 17 like family member 4)
- FLG (filaggrin)
- ZNF750 (zinc finger protein 750)
- TRPV3 (transient receptor potential cation channel subfamily V member 3)
- KRT16 (keratin 16)
- FZD6 (frizzled class receptor 6)
- PNLIPRP3 (pancreatic lipase related protein 3)
- ALOX12B (arachidonate 12-lipoxygenase, 12R type)
- LYPD3 (LY6/PLAUR domain containing 3)
- PLA2G4E (phospholipase A2 group IVE)
- NKPD1 (NTPase KAP family P-loop domain containing 1)
- KRT1 (keratin 1)
- CEACAM19 (CEA cell adhesion molecule 19)
- KRTDAP (keratinocyte differentiation associated protein)
- BICD2 (BICD cargo adaptor 2)
- S100A7A (S100 calcium binding protein A7A)
- HES2 (hes family bHLH transcription factor 2)
- SAMD9 (sterile alpha motif domain containing 9)
- GSDMA (gasdermin A)
- LIPK (lipase family member K)
- GM2A (ganglioside GM2 activator)
- LORICRIN (loricrin cornified envelope precursor protein)
- GSDMC (gasdermin C)
- DSC1 (desmocollin 1)
- ABCA12 (ATP binding cassette subfamily A member 12)
- SERPINB5 (serpin family B member 5)
- SACK1C (scaffolding CK1 anchoring protein C)
- CLCA2 (chloride channel accessory 2)
- PGLYRP3 (peptidoglycan recognition protein 3)
- ACER1 (alkaline ceramidase 1)
- SPINK5 (serine peptidase inhibitor Kazal type 5)
- LCE3E (late cornified envelope 3E)
- DSC2 (desmocollin 2)
- ALOXE3 (arachidonate epidermal lipoxygenase 3)
- GJB2 (gap junction protein beta 2)
- ASPRV1 (aspartic peptidase retroviral like 1)
- IVL (involucrin)
- SPRR4 (small proline rich protein 4)
- CERS3 (ceramide synthase 3)
- PGLYRP4 (peptidoglycan recognition protein 4)
- THEM5 (thioesterase superfamily member 5)
- SERPINB4 (serpin family B member 4)
- TRIM29 (tripartite motif containing 29)
- SLC10A6 (solute carrier family 10 member 6)
- SBSN (suprabasin)
- FLG2 (filaggrin 2)
- LCE1A (late cornified envelope 1A)
- PSORS1C1 (psoriasis susceptibility 1 candidate 1)
- GJB6 (gap junction protein beta 6)
- CAPNS2 (calpain small subunit 2)
- KRT6A (keratin 6A)
- NEU2 (neuraminidase 2)
- PERP (p53 apoptosis effector related to PMP22)
- LIPN (lipase family member N)
- CDSN (corneodesmosin)
- IL38 (interleukin 38)
- SERPINB11 (serpin family B member 11)
- MICALL1 (MICAL like 1)
- S100A7 (S100 calcium binding protein A7)
- LCE2C (late cornified envelope 2C)
- DMKN (dermokine)
- KRT10 (keratin 10)
- AADACL2 (arylacetamide deacetylase like 2)
- PNPLA1 (patatin like domain 1, omega-hydroxyceramide transacylase)
- SPANXN5 (SPANX family member N5)
- LGALS7B (galectin 7B)
- TMEM45A (transmembrane protein 45A)
